Organism: Mus musculus
Source: Mouse Genome Informatics, Mammalian Phenotype annotations of single-gene genotypes
Further genes annotated only to more specific terms: 589

Genes whose perturbation gives this phenotype (11):
- Bcl2 (B cell leukemia/lymphoma 2): Bcl2<tm1Dlo>/Bcl2<tm1Dlo> PMID:11709185
- Bcl2l11 (BCL2 like 11): Bcl2l11<tm1.1Ast>/Bcl2l11<tm1.1Ast> PMID:11709185
- Pdcd1 (programmed cell death 1): Pdcd1<tm1Hon>/Pdcd1<tm1Hon> PMID:9796923
- Hmgb3 (high mobility group box 3): Hmgb3<tm1Dmb>/Y PMID:15358624
- Cxcr4 (C-X-C motif chemokine receptor 4): Cxcr4<tm1Yzo>/Cxcr4<tm1Yzo> PMID:9634238
- Esr2 (estrogen receptor 2 (beta)): Esr2<tm1Unc>/Esr2<tm1Unc> PMID:12740446
- Cd27 (CD27 antigen): Cd27<tm1Jbo>/Cd27<tm1Jbo> PMID:15723067
- Il3ra (interleukin 3 receptor, alpha chain): Il3ra<m1>/Il3ra<m1> PMID:7889941
- Spi1 (Spi-1 proto-oncogene): Spi1<tm1Sing>/Spi1<tm1Sing> PMID:8079170
- Runx1 (runt related transcription factor 1): Runx1<tm1Yg>/Runx1<tm1Yg> PMID:17626615
- Ighd (immunoglobulin heavy constant delta): Ighd<tm1Lam>/Ighd<tm1Lam> PMID:8446604

Phenotype: abnormal leukopoiesis
any anomaly in the process of generating white blood cells (leukocytes) from the pluripotent hematopoietic stem cells of the bone marrow; two significant pathways generate various types of leukocytes: myelopoiesis, in which leukocytes in the blood are derived from myeloid stem cells, and lymphopoiesis, in which leukocytes of the lymphatic system (lymphocytes) are generated from lymphoid stem cells
Identifier: MP:0005460
Synonyms: abnormal immune cell development; abnormal leucocyte differentiation; abnormal leucocyte morphology/development; abnormal leucocytopoiesis; abnormal leucopoiesis; abnormal leukocyte differentiation
Parent terms: is a abnormal immune system cell morphology; is a abnormal definitive hematopoiesis; is a abnormal immune system development
Child terms with annotated genes: abnormal myelopoiesis (120); abnormal lymphopoiesis (500); abnormal mononuclear cell differentiation (19); abnormal dendritic cell differentiation (16)
